Relations of Homo sapiens MKKS in curated interaction databases, through Pathway Commons

MKKS interacts with APP (BioGRID) [PMID 21832049]; BBS1 (DIP) [PMID 20080638]; BBS10 (IntAct/DIP) [PMID 20080638, 22500027]; BBS12 (IntAct/DIP/BioGRID) [PMID 20080638, 22500027, 26900326, 28514442, 33961781]; BBS2 (IntAct/DIP) [PMID 20080638, 22500027]; BBS4 (DIP) [PMID 20080638]; BBS5 (DIP) [PMID 20080638]; BBS7 (IntAct/DIP) [PMID 20080638, 22500027]; BBS9 (DIP) [PMID 20080638]; CCDC28B (IntAct/DIP) [PMID 16327777]; CCT2 (IntAct/DIP) [PMID 20080638, 22500027]; CCT3 (IntAct/DIP) [PMID 20080638]; CCT4 (IntAct/DIP) [PMID 20080638]; CCT5 (IntAct/DIP) [PMID 20080638]; CCT8 (IntAct/DIP) [PMID 20080638]; CDR2 (IntAct/BioGRID) [PMID 32296183]; CLEC16A (BioGRID) [PMID 36538041]; EEF1G (IntAct/BioGRID) [PMID 26186194, 28514442, 33961781]; HSCB (BioGRID) [PMID 28380382]; HSP90AA1 (BioGRID) [PMID 18094050]; HSPA4 (BioGRID) [PMID 18094050]; HSPA8 (BioGRID) [PMID 18094050]; ICA1 (BioGRID) [PMID 17353931]; MYCN (BioGRID) [PMID 35013218]; PTN (IntAct/BioGRID/HPRD) [PMID 16169070].
MKKS interacts with STK16 (BioGRID) [PMID 17353931]; STUB1 (BioGRID) [PMID 18094050]; TCP1 (IntAct/DIP) [PMID 20080638, 22500027]; TGIF1 (BioGRID) [PMID 17353931]; TTC8 (DIP) [PMID 20080638]; ZBED1 (IntAct/BioGRID) [PMID 32296183].
MKKS is in a complex with BBS10 (CORUM) [PMID 20080638]; BBS12 (CORUM) [PMID 20080638, 26900326]; BBS7 (CORUM) [PMID 20080638]; CCT2 (CORUM) [PMID 20080638]; CCT3 (CORUM) [PMID 20080638]; CCT4 (CORUM) [PMID 20080638]; CCT5 (CORUM) [PMID 20080638]; CCT8 (CORUM) [PMID 20080638]; TCP1 (CORUM) [PMID 20080638].